Organism: Mus musculus
Source: Rat Genome Database disease ontology annotations
Evidence codes: EXP inferred from experiment; ISO sequence orthology

Genes annotated directly (19):
- Cxcl12 (C-X-C motif chemokine ligand 12): ISO from CTD PMID:30818366
- Hipk2 (homeodomain interacting protein kinase 2): ISO from CTD PMID:28318631
- Alox5 (arachidonate 5-lipoxygenase): ISO from CTD PMID:30818366
- Cxcr4 (C-X-C motif chemokine receptor 4): ISO from CTD PMID:30818366
- Ltb4r1 (leukotriene B4 receptor 1): EXP from CTD PMID:30818366
- Hnf1b (HNF1 homeobox B): ISO from ClinVar PMID:25741868
- Tgfb1 (transforming growth factor, beta 1): ISO from CTD PMID:30818366
- Col4a5 (collagen, type IV, alpha 5): ISO from ClinVar PMID:17576681
- Acta2 (actin alpha 2, smooth muscle, aorta): ISO from CTD PMID:30818366
- Ptgds (prostaglandin D2 synthase (brain)): ISO PMID:11882588
- S100a4 (S100 calcium binding protein A4): ISO from CTD PMID:30818366
- Cfi (complement component factor i): ISO from ClinVar
- Cd46 (CD46 antigen, complement regulatory protein): ISO from ClinVar
- Col3a1 (collagen, type III, alpha 1): ISO from CTD PMID:30818366
- Col1a1 (collagen, type I, alpha 1): ISO from CTD PMID:30818366
- Adrb1 (adrenergic receptor, beta 1): disease progression, ISO PMID:19745105
- Alpk1 (alpha-kinase 1): ISO from CTD PMID:27542954
- Fgf2 (fibroblast growth factor 2): ISO from CTD PMID:30818366
- Mthfr (methylenetetrahydrofolate reductase): ISO PMID:21613384

Further genes annotated to more specific terms (3):
- Ace (angiotensin I converting enzyme)
- Mir214 (microRNA 214)
- Ace2 (angiotensin converting enzyme 2)

Disease: nephrosclerosis
Hardening of the KIDNEY due to infiltration by fibrous connective tissue (FIBROSIS), usually caused by renovascular diseases or chronic HYPERTENSION. Nephrosclerosis leads to renal ISCHEMIA.
Identifier: DOID:11664
Synonyms: Nephroscleroses; renal sclerosis
Parent terms: is a renal hypertension; is a kidney disease
Child terms with annotated genes: Hypertensive Nephrosclerosis (3)
